Organism: Homo sapiens
Source: Rat Genome Database disease ontology annotations
Evidence codes: IAGP association of genotype and phenotype; ISO sequence orthology

Genes annotated directly (5):
- ABCC2 (ATP binding cassette subfamily C member 2): susceptibility, IAGP PMID:17502832
- CYP2E1 (cytochrome P450 family 2 subfamily E member 1): ISO PMID:23619520
- HMGCR (3-hydroxy-3-methylglutaryl-CoA reductase): ISO PMID:16140414
- LPAR1 (lysophosphatidic acid receptor 1): ISO PMID:12201952
- MIR22 (microRNA 22): ISO PMID:21750200

Shown not to apply (1):
- ABCC2 : no association, IAGP PMID:22178260

Disease: drug-induced hepatitis
Liver disease lasting six months or more, caused by an adverse drug effect. The adverse effect may result from a direct toxic effect of a drug or metabolite, or an idiosyncratic response to a drug or metabolite.
Identifier: DOID:2044
Synonyms: chronic hepatitis, drug-induced; chronic hepatitis, drug-related; Drug-Induced Hepatitides; Drug-Induced Liver Injury, Chronic
Parent terms: is a Chemical and Drug Induced Liver Injury; is a Chronic Hepatitis
